odontogenesis
Canis lupus familiaris, Gene Ontology annotations

The process whose specific outcome is the progression of a tooth or teeth over time, from formation to the mature structure(s). A tooth is any hard bony, calcareous, or chitinous organ found in the mouth or pharynx of an animal and used in procuring or masticating food.

Identifier: GO:0042476
Synonyms: odontogeny; odontosis; tooth morphogenesis
Parent terms: is a animal organ morphogenesis
Child terms with annotated genes: tooth mineralization (6); odontogenesis of dentin-containing tooth (22); tooth eruption (1)
Aspect: biological process
Evidence codes: IEA electronic annotation

Genes annotated directly: involved in, IEA (15):
ACP4, AQP1, AQP3, AXIN2, BCOR, BMP4, GAS1, ID3, INHBA, MSX1, OSR1, SP6, SSUH2, TMT1A, WNT10A

Further genes annotated to more specific terms (23):
- COL1A1 (collagen type I alpha 1 chain)
- WNT6 (Wnt family member 6)
- EDA (ectodysplasin A)
- FAM20C (FAM20C golgi associated secretory pathway kinase)
- AMTN (amelotin)
- ENAM (enamelin)
- ITGB6 (integrin subunit beta 6)
- SERPINE1 (serpin family E member 1)
- HDAC1 (histone deacetylase 1)
- SLC24A4 (solute carrier family 24 member 4)
- ODAM (odontogenic, ameloblast associated)
- DSPP (dentin sialophosphoprotein)
- MMP20 (matrix metallopeptidase 20)
- LOC119868741 (amelogenin, X isoform-like)
- FOXI3 (forkhead box I3)
- KLK4 (kallikrein related peptidase 4)
- RELT (RELT TNF receptor)
- FAM20A (FAM20A golgi associated secretory pathway pseudokinase)
- CFTR (CF transmembrane conductance regulator)
- AMELX (amelogenin X-linked)
- ASCL5 (achaete-scute family bHLH transcription factor 5)
- TSPEAR (thrombospondin type laminin G domain and EAR repeats)
- AMBN (ameloblastin)
